Membrane associated guanylate kinases
Homo sapiens, HGNC gene groups

The membrane-associated guanylate kinases (MAGUK) are a superfamily of proteins. The MAGUKs are defined by their inclusion of PDZ, SH3 and GUK domains, although many of them also contain regions homologous of CaMKII, WW and L27 domains. The GUK domain that they have is structurally very similar to that of the guanylate kinases, however it is known to be catalytically inactive as the P-Loop which binds ATP is absent. It is thought that the MAGUKs have subfunctionalized the GUK domain for their own purposes, primarily based on its ability to form protein-protein interactions with cytoskeleton proteins, microtubule / actin based machinery and molecules involved in signal transduction.  The PDZ domain which are contained in the MAGUKs in varying numbers. PDZ domains are short peptide binding sequences commonly found at the C-terminus of interacting proteins. Copies within each of the family members often have different binding partners, due to amino acid differences between the copies. The SH3 domain is again a protein-protein interaction domain. Its family generally bind to PXXP sites, but in MAGUKs it is known to bind to other sites as well. One of the most well known features is that it can form an intramolecular bond with the GUK domain, creating what is known as a GUK-SH3 'closed' state. References: PMID:17678554.

Identifier: HGNC group 904

Members (26):
CACNB2, CACNB1, CACNB4, MPP4, CARD10, MAGI2, MAGI1, DLG4, CARD14, CACNB3, TJP2, CARD11, DLG1, MPP1, MPP3, DLG5, MPP7, MAGI3, DLG3, PALS1, DLG2, TJP1, TJP3, MPP2, PALS2,
CASK
